# GO0004459 l lactate dehydrogenase activity

Organism: Mus musculus
Source: miEAA, miRWalk GO mature

microRNAs (3):
mmu-miR-19b-3p mmu-miR-24-3p mmu-miR-301b-3p
